Organism: Danio rerio
Source: FishEnrichr library GO Biological Process GeneRIF Predicted zscore
Set type: genes predicted for the term from their co-expression with genes already linked to it

Genes (115):
gpc4 desi2 eif4ebp3l lpar2b etv5b ttk nucleolin actl6a porcnl rarab smo dhx16 vangl2 slc43a1a foxh1 dhfr her1 dvl2 esco2 fzd7a nipblb alcamb cdt1 sall4 ddx27
ruvbl2 ccnd1 mych cdk9 dkc1 gdf3 etv4 ptgs2a apela sox11a tdgf1 rad21a unga tp53 her7 tor1 pou5f3 brd2a cnot8 rap1aa fbl snu13b ncaph dld bmp2b
vgll4l smad5 asb11 pias4a rac1a tbx16 sox3 cyp26a1 bmp7a chd7 hdac1 snai1a sfrp1a gsc aurka foxi1 smarca4a cenpw med24 elavl1a fgfr1a uhrf1 crabp2b plrg1 gspt1l
ror2 hes3 akap12b ctnna1 ctcf panx1a hcfc1a ezh2 sox11b cxcr4a aplnra sox19a sae1 arf5 ncapd2 racgap1 nolc1 metap2b pip5k1aa pcna vox slc16a1b tbxta cdc25b mapk14a
cdk2 sp5l igf2bp1 prim1 dtl id1 stm scn1ba ccne1 ssrp1a rasl11b trpv4 vrtn snw1 smarcc1a

Gene list: muscle fiber development (GO:0048747)
